ligase activity, forming carbon-sulfur bonds
Homo sapiens, Harmonizome dataset GO Molecular Function Annotations

Catalysis of the joining of two molecules via a carbon-sulfur bond, with the concomitant hydrolysis of the diphosphate bond in ATP or a similar triphosphate. (Gene Ontology, GO_0016877)

Link: http://amigo.geneontology.org/amigo/term/GO:0016877
Set type: molecular function
Association: gene-molecular function associations from curated gene annotations
Measurement: association by literature curation

Genes (40):
ACSM4 SLC27A4 UBA2 UBA1 ACSS3 ACSS1 SLC27A5 ACSL3 NAE1 UBA6 ACSL6 UBA3 ACSM5 ACSF3 SLC27A2 MOCS3 SUCLA2 SLC27A1 SLC27A3 UBA7 ACSL5 ACSS2 ACSM1 ACSM2A ACSL1
ACSM2B ACSBG2 SUCLG2 UBA5 ACSL4 ACLY ACSBG1 SAE1 AACS SUCLG1 AASDH SLC27A6 ATG7 ACSM6 ACSM3
